# ZNF7 (zinc finger protein 7)

Organism: Homo sapiens
Source: ChEA3 tissue library, urinary
Content: genes co-expressed with the factor in samples of this tissue

Co-expressed genes (300):
AC005176.2 RP11-229P13.2 SPACA7 TSPAN10 FUT2BP ZNF789 DAPK2 IDO2 AC009967.3 DZANK1 IZUMO1 GABPB2 FBXL20 ZNF713 AL360294.1 AC110926.4 RP11-648O15.1 PLA2G2C YIPF4 POMT2 TYW5 PCBD2 AC010287.1 GCNA PLCXD1
C9orf85 RP11-606M12.1 HIF1AN SPRYD4 ZBTB25 IAPP TERB2 FANCD2OS ZBTB8A KCNK6 ORAI2 AGO3 DUSP28 RPS20P22 TAS2R3 RP11-34P1.1 RP11-347J14.4 CHST12 MYL10 YWHAQP5 RP11-333E13.4 ARHGAP42P4 WDR73 VTI1A SLC35E3
NBR2 METTL2B TSLIG1 TNFRSF9 HEATR9 ANKLE2 CYB561A3 NOTO NPAP1P3 AC068044.1 ZNF599 EXD1 EIF3EP2 FBXO43 SPATA31C1 GCM1 AC007325.1 KLK10 PNLIPP1 SMAD2 STMND1 UBE2L5 RP5-859M6.1 CA5A AP006285.1
AP006285.2 C2orf80 BTBD18 PMCHL1 ZNF136 FCAR XXBAC-BCX105G6.12 VENTXP4 MAGEB10 AC108925.1 RP11-820K3.3 PRR27 PDILT ZNF766 ZNF101 TRAPPC5 TVP23C RPL7AP65 TMC1 RP11-1016B18.1 AC111200.2 AP1M1 BCAS4 GATAD1 LY6G5C
HMGB3P21 GATD1 SLC36A3 FAM131A PCDH11X GMEB1 ING5 RP11-791G16.2 FAM177A1 DRC8 RPP14 ZNF382 TRAPPC2 LAT2 AC006509.7 RPL30P11 ARPIN EPB41L4A PSPN HEMK1 NOL9 C15orf40 ZNF445 RSPH10B2 COX6B2
AMD1P4 MARCHF9 CTD-2245F17.3 HMGB1P39 ZNF557 MTCO1P15 TM2D1 AC073551.1 AP5S1 RPS6P20 MTPAP IL40 RP4-675G8.3 OPA3 CABP4 BTBD10P2 LY6G5B GREB1 NANOG ZNF431 TMEM68 MDM4 ZNF383 PRXL2C AC092933.4
RP11-266I3.1 BPIFB5P RBM23 RILPL1 ARHGAP42P5 CCDC38 PEX26 RP11-449H3.1 RPL21P135 TCEANC C3orf70 RP11-286N22.8 PBOV1 AACS ESCO1 HSCB FTLP10 AC105339.1 DNAJC5B GFI1B MAST1 MRLN LRRC36 STKLD1 MILR1
RP5-961K14.2 UBE2V2 C17orf75 TMEM67 ST3GAL2 TRIM73 OR1AB1P AC016712.1 NIPA2P4 MORN3 ITGA2B CYP4F30P GPN2 TBXA2R LRIG2 COX18 EXOSC6 MPV17L PCSK7 KRT8P29 TMPRSS7 NRDE2 RPL7AP2 RP11-597G23.1 TRIM59
ZNF891 ZDHHC24 APOF HERC2 PPP1R27 PHC3 PRAM1 TRAF3IP2 ABCB9 TLCD2 IRGQ TRPC5 NDUFB4P8 EPHA10 SCAND2P NT5DC3 RP11-1348G14.1 ETF1P2 NEK9 TSLIG3C ART3 RAD51D ADGRD2 ISLR2 TRIM72
DNM1P38 CFAP300 RP11-444E17.6 HAMP RP11-44D5.1 AL354828.2 CEP19 SETDB2 MTND2P12 PSMD9 DNAAF6 IMMP1L RPL15P4 MSS51 RP11-10G12.2 CSF2RA TMEM145 FAM227A FLCN RP1-258N20.3 DDX17 KLHL33 IZUMO2 RSPH3 RP1-296G17.3
GNAI3 MTND4P30 NPAP1P2 ATP6V0A2 SH2D3A KLHDC4 CICP23 AKR1D1 RPS18P13 PANO1 PSTK PSMD10P2 RP11-483G21.3 APOBEC3A KCNJ14 RP11-365D23.2 DCAF4L1 RP11-77H9.1 NCBP3 UBE2Q2P2 ZNF70 HINFP METTL6 LINC02210 BRCA1
ZNF639 SLC60A2 SRMP2 GP1BA SNRPD1 AC145141.1 SPATA21 KIAA1958 CA6 COG8 TAF8 MED17 DAND5 MTND1P10 CYRIB EFCAB11 RPS27L ARL5C BTN2A3P P2RX5-TAX1BP3 EPN1 TRMT10B AC010412.1 AC022405.1 NUP210L
